subregion EDP of AMMC zone E
Drosophila melanogaster, Alliance of Genome Resources curated wild-type expression

Subregion of AMMC zone E. This is a short posterior protrusion from the medial part of region EDM that is rich in the presynapses of Johnston organ neurons.

Identifier: FBbt:00047911
Synonyms: antennal mechanosensory and motor center subarea EDP; bundle E dorsoposterior; Johnston organ neuron bundle EDP; JON bundle EDP; JON-EDP bundle; primary auditory center subarea EDP
Parent terms: is a synaptic neuropil subdomain; part of antennal mechanosensory and motor center zone E

Genes expressed here (1):
- Ugt36D1 (UDP-glycosyltransferase family 36 member D1): (adult stage, in situ reporter)
